GO term: UDP-galactose transmembrane transporter activity
Species: Gallus gallus
Database: Gene Ontology annotations
Description: Enables the transfer of a UDP-galactose from one side of a membrane to the other. UDP-galactose is a substance composed of galactose in glycosidic linkage with uridine diphosphate.
Identifier: GO:0005459
Parent terms: is a pyrimidine nucleotide-sugar transmembrane transporter activity
Aspect: molecular function
Evidence codes: IBA biological aspect of ancestor

Genes annotated directly (1):
- SLC35B1 (solute carrier family 35 member B1): enables, IBA
